Organism: Pseudomonas aeruginosa PAO1
Source: Gene Ontology annotations
Aspect: molecular function
Evidence codes: IBA biological aspect of ancestor; IEA electronic annotation; ISS sequence or structural similarity

Genes annotated directly (1):
- hemD: enables, IEA; IBA; ISS PMID:2557837

GO term: uroporphyrinogen-III synthase activity
Catalysis of the reaction: hydroxymethylbilane = H2O + uroporphyrinogen III.
Identifier: GO:0004852
Parent terms: is a hydro-lyase activity
